GO term: DnaA-Dps complex
Species: Escherichia coli K-12
Database: Gene Ontology annotations
Description: A protein complex that negatively regulates strand-opening at the origin of replication, thereby interfering with replication initiation. This complex is thought to be involved in the regulation of replication under oxidative stress conditions. In E. coli, this complex is composed of DnaA and Dps.
Identifier: GO:1990084
Parent terms: is a replication inhibiting complex
Aspect: cellular component
Evidence codes: IBA biological aspect of ancestor; IPI physical interaction

Genes annotated directly (2):
- dnaA (chromosomal replication initiator protein DnaA): part of, IPI PMID:18284581
- dps (DNA protection during starvation protein): part of, IPI PMID:18284581; IBA
